Organism: Mus musculus
Source: Alliance of Genome Resources curated wild-type expression
Aspect: anatomical structure

Genes expressed here (1):
- Bgn (biglycan): (TS23, RNA in situ) PMID:12799472

Further genes annotated to more specific terms (12):
Igf2, Fgf1, Tgfb3, Myh10, Fgfr1, Sox6, Gas1, Fgf9, Cxcl12, Igf1, Gdf10, Wnt2b

Structure: alimentary system serosa
Identifier: EMAPA:37592
Parent terms: part of alimentary system
Child terms with annotated genes: gut serosa (12)
